Enthesitis-Related Arthritis
Homo sapiens, Harmonizome dataset DisGeNET Gene-Disease Associations

Link: https://www.disgenet.org/browser/0/1/0/C3495919
Set type: disease
Association: gene-disease associations curated from genetic association studies
Measurement: genetic association by data aggregation from genome-wide association and other genetic association studies

Genes (38):
- VIP (vasoactive intestinal peptide)
- CCR2 (C-C motif chemokine receptor 2)
- IL6 (interleukin 6)
- TLR4 (toll like receptor 4)
- TLR1 (toll like receptor 1)
- AGBL2 (AGBL carboxypeptidase 2)
- PTPN12 (protein tyrosine phosphatase non-receptor type 12)
- MEFV (MEFV innate immunity regulator, pyrin)
- TNF (tumor necrosis factor)
- IRAK1 (interleukin 1 receptor associated kinase 1)
- TLR5 (toll like receptor 5)
- ACR (acrosin)
- URI1 (URI1 prefoldin like chaperone)
- CXCL8 (C-X-C motif chemokine ligand 8)
- DBP (D-box binding PAR bZIP transcription factor)
- CD163 (CD163 molecule)
- TLR2 (toll like receptor 2)
- HLA-G (major histocompatibility complex, class I, G)
- ESR1 (estrogen receptor 1)
- IL22 (interleukin 22)
- GDE1 (glycerophosphodiester phosphodiesterase 1)
- MALT1 (MALT1 paracaspase)
- MMP8 (matrix metallopeptidase 8)
- IL12A (interleukin 12A)
- IL1B (interleukin 1 beta)
- CCR5 (C-C motif chemokine receptor 5)
- ERAL1 (Era like 12S mitochondrial rRNA chaperone 1)
- IL33 (interleukin 33)
- CCL8 (C-C motif chemokine ligand 8)
- CRP (C-reactive protein)
- TRAF6 (TNF receptor associated factor 6)
- IL23R (interleukin 23 receptor)
- HLA-B (major histocompatibility complex, class I, B)
- TLR3 (toll like receptor 3)
- IL9 (interleukin 9)
- ERAP1 (endoplasmic reticulum aminopeptidase 1)
- PDCD1 (programmed cell death 1)
- IL1A (interleukin 1 alpha)
